Organism: Macaca mulatta
Source: Gene Ontology annotations
Aspect: biological process
Evidence codes: IEA electronic annotation

Genes annotated directly (1):
- TBX3 (T-box transcription factor 3): involved in, IEA

Further genes annotated to more specific terms (22):
- AHDC1 (AT-hook DNA binding motif containing 1)
- BMP4 (bone morphogenetic protein 4)
- CRB2 (crumbs cell polarity complex component 2)
- EOMES (eomesodermin)
- FOXC1 (forkhead box C1)
- HMGA2 (high mobility group AT-hook 2)
- HOXA11 (homeobox A11)
- ITGA2 (integrin subunit alpha 2)
- ITGA3 (integrin subunit alpha 3)
- ITGA8 (integrin subunit alpha 8)
- ITGB1 (integrin subunit beta 1)
- ITGB3 (integrin subunit beta 3)
- ITGB4 (integrin subunit beta 4)
- KDM6B (lysine demethylase 6B)
- MESP1
- MESP2
- MSGN1 (mesogenin 1)
- SIX2 (SIX homeobox 2)
- SNAI1 (snail family transcriptional repressor 1)
- TAF10 (TATA-box binding protein associated factor 10)
- TBX19 (T-box transcription factor 19)
- TBXT (T-box transcription factor T)

GO term: mesoderm morphogenesis
The process in which the anatomical structures of the mesoderm are generated and organized.
Identifier: GO:0048332
Parent terms: is a tissue morphogenesis; part of mesoderm development
Child terms with annotated genes: mesoderm formation (22); paraxial mesoderm morphogenesis (1); lateral mesoderm morphogenesis (1); intermediate mesoderm morphogenesis (1)
